Organism: Homo sapiens
Source: ChEA3 tissue library, colon
Content: genes co-expressed with the factor in samples of this tissue

Co-expressed genes (300):
TMEM256-PLSCR3, KLHDC8B, C16orf86, ITPKB, TNFSF12, ADHFE1, ADRB2, FHL3, KCTD7, PLEKHO1, DENND3, WDR86, NHSL2, RP11-89K11.1, HSPB7, ULK1, MAP3K3, BEX4, CEBPD, PPP1R18, FLI1, DEMA1, RAB34, LIN37, PTPRM,
TMEM204, TMUB2, CALHM2, HSPB6, DYSF, WWC3, ARHGEF17, IQSEC1, SHISA4, COL8A2, ZNF528, PLPPR2, PROCA1, DCHS1, PLEKHO2, GIMAP8, HDAC7, RUFY1, KLF7, NLRP1, CORO6, GMFG, RP11-290H9.2, STX11, ZNF467,
NKAPL, NOTCH4, P2RX1, CRTC3, MDGA1, CTD-2135J3.4, TMEM200B, TNFRSF8, MS4A6A, QRICH1, FES, SIRPA, PLEKHF1, NATD1, APH1B, MFNG, SHF, RP11-174O3.3, GIMAP6, HAND2, ANGPTL2, MARCHF2, PPM1F, ATP8B2, GBGT1,
GLIPR2, CLEC2B, GNAI2, GIMAP5, TGFB1, CHST15, RP1-313L4.4, SH2D3C, CSGALNACT1, MEF2A, PHF21A, RASSF2, CAVIN2, PNCK, PAOX, NFATC1, CX3CL1, NDST2, FNBP1, PREX1, S1PR1, PACS1, PPP1R16B, YPEL4, NID1,
LIX1L, PCDHGC3, RCBTB2, USP20, RGS2, ZBTB16, ITPRIP, RAMP3, STAT5B, AC069368.3, MTHFR, RNF10, JAZF1, MAFB, JPH2, ARHGEF15, LMBR1L, SYNGAP1, GIMAP4, RBM14-RBM4, TRADD, ARID5A, ITGB3, IFFO1, ZYX,
RBMS1, RP11-211G3.2, GRAP, LPAR6, QKI, ZNF324B, IFI16, RP11-195F19.5, PIAS3, RARA, DEPP1, RASSF1, RP11-541E12.1, EMP3, STING1, SUPT20HL2, STAT5A, RGL2, LIMS2, GYPC, ZNF235, AC037459.4, GAS7, ZBTB4, PECAM1,
STAG3L1, IRAK3, PRDM8, HHEX, RBPMS, RPL37AP1, APOL3, CD99L2, CELF2, CASP4, MEIS1, TGFBR2, CHRDL1, SEMA6C, NAP1L5, RIPOR1, ABTB1, GNB4, SCARF1, STEAP4, MEF2C, FAR2P3, SPMAP2L, GRAMD1A, ITGB1BP2,
PELI2, RAB31, HIGD2B, AC138969.4, NAGK, PBXIP1, HCLS1, CMTM3, ILK, ZNF362, CIC, FZD4, SEC14L1, RP11-211N8.3, LRRC8C, TSHZ3, KRABD3, DPYD, ADAMTSL4, STK10, ITGA9, RASIP1, HAPLN2, NINJ1, EIF4BP9,
TLN1, RNF13, BORCS6, EP400P1, GIMAP1-GIMAP5, TLR4, PMS2P2, REEP1, ZNF728, BPI, NRP2, GIMAP7, SDR42E2, PIP5K1C, WIPF1, HDAC4, GUCY1B1, ARAP3, SPI1, C2orf42, LRRK2, RASA4, MAP3K14, EHD1, C8orf58,
DENND5A, CERS4, WBP1L, NGF, MRC1, FHL5, SNN, RFESD, CIMIP2B, RP11-352B15.5, TCF4, CYTH4, U91328.2, KLF9, ULK2, FBXL7, ARRB2, YPEL3, CNN3, DNAJB4, TEPSIN, ADGRG3, RIN3, SRGN, SH3TC1,
ARHGEF6, LAYN, KLF15, APBB1, IFITM2, PABPC5, MDFIC, FLOT2, CTD-2554C21.1, SMTN, TSC22D3, ZNF92P1Y, TLR2, LAMB2, MSN, COL4A2, WWTR1, RP11-500K19.2, CD93, CITED4, SNAP47, CYB5D2, RASL12, TMEM140, MTERF2,
PLEKHM2, OR5BM1P, NRROS, NCSTNP1, CSF2RB, CETP, H3-7, PBX2, RP11-312P21.2, TIMP3, SNED1, PLXND1, PRKCH, ARHGAP31, RELA, THEMIS2, GIPC3, CTA-415G2.2, RIN2, EIF3FP3, CRB3P1, BCL7B, SNX17, MICALL1, GASK1A

Transcription factor: HLX (H2.0 like homeobox)
